Organism: Drosophila melanogaster
Source: Gene Ontology annotations
Aspect: cellular component
Evidence codes: IDA direct assay

Genes annotated directly (11):
- Abl (Abl tyrosine kinase): colocalizes with, IDA PMID:1295746
- by (blistery): located in, IDA PMID:15030759
- chas (chascon): located in, IDA PMID:21276726
- Kank (kank): located in, IDA PMID:25203404
- kon (kon-tiki): located in, IDA PMID:24794494
- LRR (Leucine-rich repeat): located in, IDA PMID:25294943
- Lrt (Leucine-rich tendon-specific protein): located in, IDA PMID:19793885
- mys (myospheroid): located in, IDA PMID:21347281
- Pax (Paxillin): located in, IDA PMID:25294943
- shot (short stop): located in, IDA PMID:25294943
- Zasp52 (Z band alternatively spliced PDZ-motif protein 52): located in, IDA PMID:18166658

GO term: muscle tendon junction
A cell-substrate junction found at the terminal anchorage site of skeletal muscle cells to tendons.
Identifier: GO:0005927
Synonyms: myotendinous junction
Parent terms: is a cell-substrate junction
